chloroquine-1719 from Old CMAP
Homo sapiens, Enrichr library COVID-19 Related Gene Sets 2021

Set type: gene sets from coronavirus studies: infection signatures, host interactors and screen hits
Resource: https://maayanlab.cloud/covid19/

Down-regulated or lower (83):
ABCD3, ACTN4, ANAPC2, ANKRA2, ANKRD11, ASAP1, AVEN, B4GALT2, BLVRB, BSDC1, CASZ1, CCNE1, CHMP1A, CHRNA2, CHST10, CHST4, CIC, CIDEB, CLCN6, CLEC7A, COMMD10, CSTF3, DDX54, DNAJB14, EMD,
FAM114A2, FBXO5, GLOD4, GOLGA3, GPR183, GTPBP6, IER3IP1, IFNA17, IP6K2, KCTD3, KIF20B, LY75, MAN2C1, MCM9, MINPP1, MPP3, MRPL52, MS4A6A, MSL2, MTG1, NACC2, NDUFAF4, NIP7, NIPA2, NUBP2,
NUDT9, PAQR3, PARM1, PARP6, PHKG2, PIGK, PIK3C2B, PIP5K1C, PLCD1, PTBP2, PTPN4, RAB3IL1, RFPL3, SAMHD1, SELP, SERPINE2, SNX15, ST3GAL5, SUV39H1, THAP7, TINF2, TIPIN, TMEM183A, TMEM43, TOB1,
TSEN34, TSPAN14, TYW2, UBE2M, UBE2NL, ZFP30, ZIM2, ZNF223
